MAPK/ERK kinase kinase 3 (MAP3K3)
Therapeutic Target Database, literature-reported target

Gene: MAP3K3
Synonyms: Mitogen-activated protein kinase kinase kinase 3; MEKK3; MEKK 3; MEK kinase 3; MAPKKK3
Class: Kinase
EC number: EC 2.7.11.25
Function: Mediates activation of the NF-kappa-B, AP1 and DDIT3 transcriptional regulators. Component of a protein kinase signal transduction cascade.

Drugs by highest clinical status
Investigative: PMID20483621C5n (inhibitor)
